Gene class: Stomach - Chief cells (cell type enriched in tissue)
Species: Homo sapiens
Database: Human Protein Atlas

Genes (94):
SLC16A10, IRX2, ANKRD30B, ERO1B, POPDC1, LIPF, SERPINI1, SCUBE2, GPT2, TMED6, GPER1, CHIA, SIX4, TMEM52, POPDC3, ALDH1L2, PAIP2B, EPHA5, CGNL1, PRRT1B, ACSM3, POU2AF2, TBC1D30, CEBPA, MOGAT1,
TIFA, ZNRF3, CYP4X1, HDLBP, C16orf89, CCDC110, SRPRB, MT1G, CCPG1, RAB26, SLC13A3, SERP1, PGA5, TRIM36, MT1F, ELAPOR1, B3GAT1, GPHA2, SLC1A2, SARDH, RNLS, HTR1E, CCDC149, BHLHA15, CELA3B,
LIPK, LZTS3, HOPX, KL, DCXR, KCNK2, LEPR, PRDX4, ASTN2, PGC, KIAA1958, ST7, SLC43A1, RAB3D, ATG4A, PGA4, TMEM97, KCTD8, EPB41L4B, PLPP5, PDIA2, AZGP1, SEC62, EEF1AKMT3, LIPJ,
DACT2, SSTR2, SLC38A5, PC, CIMAP3, QPRT, HS3ST4, AMACR, MATCAP2, EDA, CCKAR, AK4, ARHGDIG, PEBP4, LRRC17, SPTBN2, PIERCE2, SRPRA, WDR86
